Organism: Homo sapiens
Source: Gene Ontology annotations
Aspect: biological process
Evidence codes: IBA biological aspect of ancestor; IMP mutant phenotype

Genes annotated directly (2):
- SLC25A16 (solute carrier family 25 member 16): involved in, IMP PMID:40925986; IBA
- SLC25A42 (solute carrier family 25 member 42): involved in, IMP PMID:40925986

GO term: mitochondrial coenzyme A transmembrane transport
The process in which coenzyme A is transported across a mitochondrial membrane, into or out of the mitochondrion.
Identifier: GO:1990559
Parent terms: is a coenzyme A transmembrane transport
